microRNA set: calcium-mediated signaling using intracellular calcium source (GO:0035584)
Species: Mus musculus
Database: miEAA, GO Annotations indirect mature

microRNAs (50):
- mmu-let-7b-5p
- mmu-miR-124-5p
- mmu-miR-129-5p
- mmu-miR-136-5p
- mmu-miR-149-5p
- mmu-miR-155-5p
- mmu-miR-17-5p
- mmu-miR-181a-5p
- mmu-miR-185-5p
- mmu-miR-1943-5p
- mmu-miR-204-5p
- mmu-miR-223-3p
- mmu-miR-290a-5p
- mmu-miR-292a-5p
- mmu-miR-297a-5p
- mmu-miR-298-5p
- mmu-miR-301b-3p
- mmu-miR-3071-5p
- mmu-miR-3074-2-3p
- mmu-miR-3087-3p
- mmu-miR-30e-5p
- mmu-miR-3102-3p
- mmu-miR-3110-5p
- mmu-miR-324-3p
- mmu-miR-340-5p
- mmu-miR-343
- mmu-miR-3473a
- mmu-miR-3473c
- mmu-miR-362-5p
- mmu-miR-3971
- mmu-miR-423-3p
- mmu-miR-425-5p
- mmu-miR-451a
- mmu-miR-466f-3p
- mmu-miR-466l-3p
- mmu-miR-466q
- mmu-miR-467f
- mmu-miR-5101
- mmu-miR-5125
- mmu-miR-532-3p
- mmu-miR-568
- mmu-miR-669f-3p
- mmu-miR-670-5p
- mmu-miR-686
- mmu-miR-709
- mmu-miR-758-3p
- mmu-miR-7b-5p
- mmu-miR-882
- mmu-miR-883b-5p
- mmu-miR-9-5p
